GOCC_T_CELL_RECEPTOR_COMPLEX
Homo sapiens, MSigDB 2026.2.Hs, GO cellular component

T cell receptor complex

Exact source: GO:0042101

Members (24):
- TRBV19 (T cell receptor beta variable 19)
- TRGC1 (T cell receptor gamma constant 1)
- CD247 (CD247 molecule)
- CD8B (CD8 subunit beta)
- TRBC1 (T cell receptor beta constant 1)
- CD3E (CD3 epsilon subunit of T-cell receptor complex)
- SYK (spleen associated tyrosine kinase)
- TRGC2 (T cell receptor gamma constant 2)
- ALCAM (activated leukocyte cell adhesion molecule)
- ZAP70 (zeta chain of T cell receptor associated protein kinase 70)
- TRAC (T cell receptor alpha constant)
- CD3D (CD3 delta subunit of T-cell receptor complex)
- CD8A (CD8 subunit alpha)
- TRDC (T cell receptor delta constant)
- TRAV27 (T cell receptor alpha variable 27)
- TRBC2 (T cell receptor beta constant 2)
- CD4 (CD4 molecule)
- CEACAM1 (CEA cell adhesion molecule 1)
- TRAT1 (T cell receptor associated transmembrane adaptor 1)
- CD3G (CD3 gamma subunit of T-cell receptor complex)
- PTPN6 (protein tyrosine phosphatase non-receptor type 6)
- APBB1IP (amyloid beta precursor protein binding family B member 1 interacting protein)
- CD6 (CD6 molecule)
- SKAP1 (src kinase associated phosphoprotein 1)
